Organism: Homo sapiens
Source: Harmonizome dataset GO Biological Process Annotations 2023
Set type: biological process
Association: gene-biological process associations from curated gene annotations
Measurement: association by literature curation

Genes (7):
TH, SLC6A2, CRHBP, SLC6A3, SNCA, CRH, DRD5

Gene set: synaptic transmission, dopaminergic
The process of communication from a neuron to another neuron across a synapse using the neurotransmitter dopamine. (Gene Ontology, GO_0001963)
Link: http://amigo.geneontology.org/amigo/term/GO_0001963
